Organism: Homo sapiens
Source: Enrichr library Rummagene kinases
Set type: gene sets mined from supplementary tables of open-access papers
Resource: https://rummagene.com/

Genes (37):
ADIPOQ, ANP32E, ARHGAP30, ATP11B, CAMK4, CD2AP, CLCA4, CRMP1, CTNNA3, EBF4, EFR3B, ERMN, FAIM2, GPM6A, GPR37L1, GTPBP4, HDAC9, HSPB7, IQCF6, ITPRIP, KRT27, MAP3K5, MKI67, NCALD, NGEF,
NLK, PPP1R3A, RAD17, SLC30A6, SOWAHC, STXBP1, TRAPPC6B, TRIP11, USH1C, VCP, ZBTB24, ZNF462

Set: PMC4352712-NIHMS656781-supplement-1.pdf-16-OBSCN OBSCN
Study: PMC4352712
